Disease: Metastatic Malignancy
Species: Homo sapiens
Database: DisGeNET, all sources
UMLS: C4698656
Class: Neoplastic Process

Score below 0.1, mostly text-mined (7):
- IL15 (interleukin 15)
- ALK (ALK receptor tyrosine kinase)
- NUDT1 (nudix hydrolase 1)
- ABCB1 (ATP binding cassette subfamily B member 1)
- TP53 (tumor protein p53)
- MSLN (mesothelin)
- MIR708 (microRNA 708)
